translation elongation factor binding
Xenopus laevis, Gene Ontology annotations

Binding to a translation elongation factor, any polypeptide factor involved in the peptide elongation in ribosome-mediated translation.

Identifier: GO:0061770
Parent terms: is a protein binding
Aspect: molecular function
Evidence codes: IDA direct assay; IPI physical interaction

Genes annotated directly (2):
- habp4.L (hyaluronan binding protein 4 L homeolog): enables, IPI with eef2.L PMID:36653451
- habp4.S (hyaluronan binding protein 4 S homeolog): enables, IDA PMID:36653451
